SP100 (Homo sapiens): relations recorded in curated interaction databases

SP100 interacts with ACOT8 (BioGRID) [PMID 31753913]; ACTN2 (IntAct/BioGRID) [PMID 25416956, 25910212, 31515488]; AFG2A (BioGRID) [PMID 31753913]; AGL (BioGRID) [PMID 22863883]; AHCYL1 (BioGRID) [PMID 22939629]; AKAP8 (BioGRID) [PMID 31753913]; AKAP8L (BioGRID) [PMID 31753913]; AMOTL2 (IntAct/BioGRID) [PMID 25416956]; ARID3A (BioGRID) [PMID 15017387]; ASS1 (BioGRID) [PMID 31753913]; ATXN1 (BioGRID) [PMID 29852174]; ATXN2L (IntAct/BioGRID) [PMID 24981860]; BCKDHA (BioGRID) [PMID 31753913]; BCKDHB (BioGRID) [PMID 31753913]; BCL11A (BioGRID) [PMID 31753913]; BCL11B (BioGRID) [PMID 31753913]; BCOR (BioGRID) [PMID 31753913]; BIRC2 (BioGRID) [PMID 31753913]; C16orf96 (BioGRID) [PMID 31753913]; C1orf35 (IntAct/BioGRID) [PMID 24981860]; C7orf50 (IntAct/BioGRID) [PMID 24981860]; CASP8AP2 (IntAct/HPRD) [PMID 17245429]; CBX1 (IntAct/DIP/BioGRID) [PMID 9636146, 32296183]; CBX3 (IntAct/DIP/BioGRID/HPRD) [PMID 9636146, 9636147, 31753913, 32296183]; CBX5 (IntAct/DIP/BioGRID) [PMID 9636146, 11313457, 15882967, 21516116, 25416956, 27107012 and 2 more].
SP100 interacts with CDC42EP1 (BioGRID) [PMID 31753913]; CHTOP (BioGRID) [PMID 31753913]; CKAP4 (IntAct/BioGRID) [PMID 24981860]; CMTR1 (IntAct/BioGRID) [PMID 24981860]; COP1 (BioGRID) [PMID 37689310]; COQ8A (BioGRID) [PMID 31753913]; CPSF7 (IntAct/BioGRID) [PMID 24981860]; CREBBP (BioGRID) [PMID 28680062]; CREM (IntAct/BioGRID) [PMID 21988832]; CRKL (IntAct/BioGRID) [PMID 24981860]; CRTAP (BioGRID) [PMID 22863883]; CSNK1D (IntAct/BioGRID) [PMID 24981860]; CTCF (BioGRID) [PMID 31753913]; CWC25 (IntAct/BioGRID) [PMID 24981860]; DAP3 (BioGRID) [PMID 31753913]; DBT (BioGRID) [PMID 31753913]; DCAF1 (BioGRID) [PMID 31753913]; DCAF7 (BioGRID) [PMID 31753913]; DDX42 (IntAct/BioGRID) [PMID 24981860]; DDX6 (IntAct/BioGRID) [PMID 24981860]; DNAJA3 (BioGRID) [PMID 31753913]; DNAJB6 (BioGRID) [PMID 31753913]; DNMT3A (IntAct/BioGRID) [PMID 25416956]; DSTN (BioGRID) [PMID 22939629]; DYRK2 (IntAct/BioGRID) [PMID 25416956].
SP100 interacts with EIF5A (IntAct/BioGRID) [PMID 24981860]; ESR2 (BioGRID) [PMID 29509190]; ETS1 (BIND/IntAct/BioGRID/HPRD) [PMID 11909962, 15247905]; FAM120C (BioGRID) [PMID 31753913]; FAM76B (IntAct/BioGRID) [PMID 24981860]; FBL (BioGRID) [PMID 31753913]; FBLL1 (BioGRID) [PMID 31753913]; FBRSL1 (BioGRID) [PMID 31753913]; FIZ1 (IntAct/BioGRID) [PMID 24981860]; FLI1 (IntAct) [PMID 15247905]; FOXC1 (BioGRID) [PMID 31753913]; FOXL2 (BioGRID) [PMID 22544055]; FOXP1 (BioGRID) [PMID 31753913]; FOXP4 (BioGRID) [PMID 31753913]; GADD45GIP1 (BioGRID) [PMID 31753913]; GALK1 (BioGRID) [PMID 31753913]; GARRE1 (BioGRID) [PMID 31753913]; GATA4 (BioGRID) [PMID 31753913]; GCAT (BioGRID) [PMID 31753913]; GCDH (BioGRID) [PMID 31753913]; GIPC2 (IntAct/BioGRID) [PMID 25416956, 31515488, 32296183]; GLI3 (BioGRID) [PMID 31753913]; GNL3 (BioGRID) [PMID 31753913]; GPATCH4 (IntAct/BioGRID) [PMID 24981860]; GSE1 (BioGRID) [PMID 31753913].
SP100 interacts with GTPBP4 (IntAct/BioGRID) [PMID 24981860]; H1-10 (IntAct/BioGRID) [PMID 30021884]; HEMGN (IntAct/BioGRID) [PMID 22712502, 24740910]; HIPK2 (BioGRID/HPRD) [PMID 14647468]; HMGB1 (IntAct/BioGRID) [PMID 28514442, 33961781]; HMGB2 (BioGRID) [PMID 33961781]; IFI16 (BioGRID) [PMID 25693804]; IGBP1 (BioGRID) [PMID 22939629]; IRAK1 (BioGRID) [PMID 31753913]; L3MBTL3 (IntAct/BioGRID) [PMID 25416956]; LRPAP1 (IntAct/BioGRID) [PMID 24981860]; LRRK2 (IntAct) [PMID 24947832]; LSM12 (IntAct/BioGRID) [PMID 24981860]; LTN1 (IntAct/BioGRID) [PMID 26496610]; LZTR1 (IntAct/BioGRID) [PMID 20211142]; MACROH2A1 (BioGRID) [PMID 31753913]; MAFB (IntAct/BioGRID) [PMID 24981860]; MAP2K7 (BioGRID) [PMID 31753913]; MCM3AP (BioGRID) [PMID 31753913]; MECP2 (IntAct/BioGRID) [PMID 24981860]; MEPCE (IntAct/BioGRID) [PMID 24981860]; MFAP1 (IntAct/BioGRID) [PMID 24981860]; MLKL (BioGRID) [PMID 31753913]; MOV10 (BioGRID) [PMID 22658674]; MSI1 (BioGRID) [PMID 31753913].
SP100 interacts with MX1 (BioGRID) [PMID 11716541]; MYB (IntAct/BioGRID) [PMID 20211142]; MYEF2 (BioGRID) [PMID 31753913]; NIPBL (BioGRID) [PMID 15882967]; NONO (IntAct/BioGRID) [PMID 24981860]; NOP16 (IntAct/BioGRID) [PMID 24981860]; NSRP1 (IntAct/BioGRID) [PMID 24981860]; NUBPL (BioGRID) [PMID 31753913]; NUDT21 (IntAct/BioGRID) [PMID 24981860]; NUF2 (IntAct/BioGRID) [PMID 26496610]; NUFIP2 (IntAct/BioGRID) [PMID 24981860]; NXF1 (BioGRID) [PMID 22658674]; PAX5 (BioGRID) [PMID 31753913]; PCCA (BioGRID) [PMID 31753913]; PEX6 (BioGRID) [PMID 31753913]; PHC1 (BioGRID) [PMID 25416956]; PHRF1 (BioGRID) [PMID 31753913]; PIP4K2A (IntAct/BioGRID) [PMID 24981860]; PKDREJ (HPRD) [PMID 15017387]; PKP2 (BioGRID) [PMID 31753913]; PML (BioGRID) [PMID 9230084, 11112690, 21172801, 21779164, 24637324, 34795231]; PNMA2 (BioGRID) [PMID 31753913]; POLR3C (IntAct/BioGRID) [PMID 32296183]; POP1 (IntAct/BioGRID) [PMID 24981860]; PPIL4 (IntAct/BioGRID) [PMID 24981860].
SP100 interacts with PPP1CA (IntAct/BioGRID) [PMID 24981860]; PPP1R10 (IntAct/BioGRID) [PMID 24981860]; PRP4K (IntAct/BioGRID) [PMID 24981860]; PRPF38A (IntAct/BioGRID) [PMID 24981860]; PSPC1 (IntAct/BioGRID) [PMID 24981860]; PTCD3 (BioGRID) [PMID 31753913]; PUS1 (BioGRID) [PMID 22863883]; RAE1 (BioGRID) [PMID 31753913]; RALGAPA2 (BioGRID) [PMID 31753913]; RANBP2 (BioGRID) [PMID 11792325, 15608651]; RBM25 (IntAct/BioGRID) [PMID 24981860]; RBM39 (IntAct/BioGRID) [PMID 25416956]; RBPJ (BioGRID) [PMID 36129980]; RCN1 (BioGRID) [PMID 31753913]; RCN2 (BioGRID) [PMID 31753913]; RCOR1 (BioGRID) [PMID 31753913]; RCOR3 (BioGRID) [PMID 31753913]; RHOT2 (BioGRID) [PMID 31753913]; RICTOR (BioGRID) [PMID 31753913]; RIGI (BioGRID) [PMID 32513696]; RNF4 (BioGRID) [PMID 29180619]; RPL23A (IntAct/BioGRID) [PMID 24981860]; RPL29 (IntAct/BioGRID) [PMID 24981860]; RPL8 (IntAct/BioGRID) [PMID 24981860]; RPS19 (IntAct/BioGRID) [PMID 24981860].
SP100 interacts with RSF1 (BioGRID) [PMID 31753913]; RTP5 (IntAct/BioGRID) [PMID 25416956, 32296183]; SALL2 (BioGRID) [PMID 31753913]; SART1 (IntAct/BioGRID) [PMID 24981860]; SCO2 (BioGRID) [PMID 31753913]; SEC23A (BioGRID) [PMID 22939629]; SENP1 (BioGRID) [PMID 22878415]; SERPINE2 (BioGRID) [PMID 22863883]; SFPQ (IntAct/BioGRID) [PMID 24981860]; SFXN2 (BioGRID) [PMID 31753913]; SH3BP2 (BioGRID) [PMID 31753913]; SIRT5 (BioGRID) [PMID 31753913]; SLC39A7 (BioGRID) [PMID 31753913]; SNCA (IntAct) [PMID 32814053]; SNIP1 (BIND/IntAct/BioGRID/HPRD) [PMID 15231748, 24981860]; SOWAHC (BioGRID) [PMID 31753913]; SUCLG1 (BioGRID) [PMID 31753913]; SUMO1 (IntAct/BioGRID/HPRD) [PMID 11313457, 16189514, 16524884, 21880768, 25416956, 32296183]; SUMO1P1 (IntAct) [PMID 30886144]; SUMO2 (IntAct/BioGRID/HPRD) [PMID 16524884, 17000644, 21988832, 32296183]; SUMO3 (IntAct/BioGRID) [PMID 16524884, 17000644]; TAF5 (BioGRID) [PMID 31753913]; TAF6 (BioGRID) [PMID 31753913]; TBX2 (BioGRID) [PMID 31753913]; TBX3 (BioGRID) [PMID 31753913].
SP100 interacts with TCF12 (BioGRID) [PMID 31753913]; TERF1 (IntAct/BioGRID) [PMID 21044950]; TERF2 (IntAct/BioGRID) [PMID 21044950]; TERF2IP (IntAct/BioGRID) [PMID 21044950]; TIMM50 (BioGRID) [PMID 31753913]; TMA16 (IntAct/BioGRID) [PMID 24981860]; TOM1L1 (BioGRID) [PMID 22863883]; TOP1 (IntAct/BioGRID) [PMID 24981860]; TP53 (BioGRID) [PMID 31753913]; TP53BP1 (IntAct) [PMID 29656893]; TRAF3IP3 (IntAct/BioGRID) [PMID 25416956, 31515488, 32296183]; TRIM25 (IntAct) [PMID 20064372]; TRIM29 (IntAct/BioGRID) [PMID 20211142]; TRIM33 (BioGRID) [PMID 31753913]; TRPS1 (BioGRID) [PMID 31753913]; TUBG1 (BioGRID) [PMID 31753913]; UBE2I (IntAct/BioGRID/HPRD) [PMID 11792325, 17491593, 18538659, 18691969, 20805487, 20936779 and 2 more]; USPL1 (BioGRID) [PMID 22878415]; VPS25 (BioGRID) [PMID 22863883]; XRCC1 (BioGRID) [PMID 30260704]; YY1 (IntAct/BioGRID) [PMID 24981860]; ZC2HC1A (IntAct/BioGRID) [PMID 25416956]; ZFHX4 (BioGRID) [PMID 31753913]; ZNF281 (BioGRID) [PMID 31753913]; ZNF536 (BioGRID) [PMID 31753913].
SP100 interacts with ZNF609 (BioGRID) [PMID 31753913]; ZNF706 (IntAct/BioGRID) [PMID 28514442]; ZNF740 (BioGRID) [PMID 31753913]; ZNF768 (BioGRID) [PMID 31753913]; ZNF827 (BioGRID) [PMID 31753913].